Phenotype: chemical compound accumulation: increased (N(5)-ethyl-L-glutamine)
Species: Saccharomyces cerevisiae S288C
Database: Saccharomyces Genome Database phenotype annotations
Parent terms: is a chemical compound accumulation: increased

Genes whose perturbation gives this phenotype (1):
- GDH2 (glutamate dehydrogenase (NAD(+))): null, homozygous diploid, N5-ethyl-L-glutamine is another name for theanine PMID:36643747
